Organism: Saccharomyces cerevisiae S288C
Source: Saccharomyces Genome Database phenotype annotations

Genes whose perturbation gives this phenotype (1):
- PIK1 (1-phosphatidylinositol 4-kinase): conditional, classical genetics, elevated temperature (37°C), normal actin cortical patches, and actin filaments PMID:10930462

Phenotype: actin cytoskeleton morphology: normal
The size, shape, or appearance of the actin cytoskeleton.
